Set: PMC10329393-40104 2023 893 MOESM6 ESM.xlsx-down-Unnamed 9
Species: Homo sapiens
Database: Enrichr library Rummagene signatures
Study: PMC10329393
Set type: gene sets mined from supplementary tables of open-access papers
Resource: https://rummagene.com/

Labelled down (720):
AASDH, ABHD13, ABHD4, ABLIM1, ACSL1, ACSL6, ACVR1B, ADAMTS2, ADAMTSL4, ADD1, ADGRE2, ADGRE5, ADGRG6, ADGRL3, ADK, AGFG2, AGL, AHCTF1, AHR, ALG13, ALKBH5, ALOX5, AMN1, ANKIB1, ANKRD13C,
ANKRD27, ANKRD52, ANKRD6, ANKS6, APEX1, APEX2, APLP2, ARAP2, ARFIP2, ARHGAP22, ARHGAP26, ARHGEF10, ARHGEF3, ARHGEF5, ARHGEF6, ARID4A, ARMC8, ARMCX2, ARMH3, ARRB1, ASAP2, ASB7, ASH1L, ASIC1, ASIP,
ASPSCR1, ATE1, ATF1, ATG5, ATG7, ATP2A2, ATP2A3, ATP6V0A1, ATP8B4, ATRX, ATXN7L1, B3GAT1, B9D2, BAZ2B, BBOX1, BBX, BCL6B, BCL7C, BCL9, BICDL1, BIN2, BLOC1S5, BMI1, BORCS8, BRAF,
BRCA1, BRCC3, BRD10, BRF1, BTBD10, C1RL, C2CD5, C5AR1, CACNB1, CACNB3, CADPS2, CALD1, CAMTA1, CAPN3, CARD9, CARMIL2, CAT, CBX5, CC2D1A, CCDC7, CCDC90B, CCL17, CCNB3, CCNJL, CCNL2,
CCP110, CD200, CD28, CD2AP, CD33, CD4, CD46, CD55, CDCA7, CDH17, CDH23, CDK6, CDKN3, CENATAC, CEP128, CEP170, CEP70, CEP85L, CGNL1, CHAC2, CHD9, CHMP1A, CHRDL2, CHTF18, CIAO2A,
CLCC1, CLCN5, CLEC14A, CLIP1, CLOCK, CLPTM1L, CLUH, CNBP, CNOT2, CNOT4, CNTN4, COG6, COMMD3-BMI1, COMTD1, CPSF1, CPSF2, CPSF7, CREB3, CRTAM, CSRNP1, CTCF, CTLA4, CTXN1, CUEDC2, CUX1,
CUX2, CYRIB, CYTH3, CYTH4, DAB2, DACH1, DAGLB, DALRD3, DBNDD2, DCAF1, DCLK1, DCTPP1, DCUN1D3, DGKB, DHDDS, DHX57, DIAPH1, DICER1, DLG1, DLGAP2, DNAAF3, DNAJB12, DNAJC10, DNAJC6, DNMT3A,
DNPH1, DOP1B, DPF3, DPP3, DPYSL3, DTNA, DTWD1, DTWD2, DYNC1H1, DYSF, DZIP1L, EBF3, ECT2, EFCAB11, EFCAB6, EHD4, ELAPOR2, ELMOD3, EPB41, EPN1, EPS8L2, ERC1, ERMARD, ESR2, ETV3L,
EVI5, EVI5L, EXOC6B, FAAP20, FAM13B, FAM13C, FAM168B, FAM184A, FAM221A, FAM229B, FASTKD4, FBXO10, FBXO25, FBXO38, FBXW11, FBXW2, FBXW7, FCHO1, FERMT3, FGD1, FHOD1, FILIP1, FKBP15, FKBP8, FMNL2,
FNDC3B, FOSL2, FOXJ3, FOXM1, FOXP1, FRMD6, FRS2, FRYL, FTO, FUBP1, FYB1, FYN, GABBR2, GALC, GALNS, GBA2, GCLC, GCNT1, GID8, GIGYF2, GINS3, GIPC3, GLIS1, GLIS2, GMDS,
GMIP, GNAI2, GPR160, GPR18, GPR84, GPSM3, GRAMD2A, GRB7, GRIA1, GTF2H2, GTF2H2C, GTF2H2C_2, HDHD2, HEATR5B, HERC4, HEYL, HHIPL1, HIPK3, HIVEP1, HNRNPF, HOXD3, HPDL, HTR2A, HYAL2, IDH1,
IFT122, IGF1R, IHO1, IKBKE, IL12RB2, IL33, IL5RA, INPP4A, INTS6, INTS9, INVS, IQGAP2, IRF5, ITGAE, ITGAL, JADE1, JAZF1, JMJD1C, JUP, KANSL2, KASH5, KCNA3, KCNAB2, KCNJ12, KCNJ18,
KCNJ5, KCNN1, KCTD19, KCTD3, KCTD5, KCTD7, KCTD9, KDM5A, KIAA1217, KIF13A, KIF9, KLF3, KLHL34, KLK6, KPRP, KRT17, KRTAP5-4, KYAT1, LAPTM4B, LAS1L, LAT, LDB1, LIN28B, LMNTD1, LMTK1,
LONRF3, LPXN, LRFN5, LRRC14, LRRC34, LRRC8A, LRRIQ1, LSM14B, LY6G5B, LYN, LYST, MAMDC2, MAP1A, MAP2K2, MAP2K7, MAP3K14, MAP4K5, MAST3, MAX, MAZ, MBD4, MBNL1, MCM3, MDM2, ME1,
MED12L, MED25, MEF2A, MEIKIN, METTL13, METTL15, METTL15P1, MFAP4, MFSD6, MGAT1, MGAT5, MGLL, MIA3, MIER1, MLEC, MLX, MME, MPP2, MPPE1, MRPL14, MRPL52, MRPL55, MRPS24, MSMB, MSR1,
MTR, MUSK, MVP, MYO19, MYO1F, MYO6, MYO9B, NAA35, NARS1, NAV3, NBEAL1, NCALD, NCOA7, NEK6, NEK7, NEXN, NF1, NFATC1, NFKB2, NINJ2, NLRP1, NME7, NR1H3, NR2C1, NR2C2,
NR5A2, NR6A1, NRP2, NSF, NT5C2, NT5C3A, NTRK2, NUTM1, OGDHL, OIT3, OSBP2, OSBPL5, OSGEPL1, OSTN, OTUD7A, OTX2, OXR1, P2RX7, PABIR2, PAIP1, PAN3, PAOX, PAQR6, PARD3, PARVA,
PARVB, PCNX1, PCSK4, PDE4B, PDLIM2, PER2, PEX5, PHACTR4, PHF14, PHF21A, PHIP, PHLDB2, PHOSPHO1, PHTF1, PIAS2, PID1, PIEZO1, PIGQ, PIK3R2, PINK1, PIP5K1B, PITPNM3, PKD2, PLA2G12B, PLEKHA1,
PLEKHA5, PLEKHG5, PLK4, PLPP1, PLSCR3, PLXNB1, PMEPA1, PMM2, PMS2, PNLDC1, PNPLA1, PNPLA8, POC1B, POLDIP3, POLE2, POLR3B, POMC, POSTN, PP2D1, PPARG, PPARGC1B, PPFIBP2, PPHLN1, PPIE, PPP1R18,
PPP1R3E, PPP1R3F, PRDM15, PRICKLE1, PRKAG2, PRKCB, PROCA1, PROSER2, PRPF31, PRPF39, PRR14L, PSMD1, PSME4, PSTPIP1, PTAFR, PTEN, PTP4A2, PTPN23, PTPN9, PTPRC, PTPRK, PUM3, PXK, PXN, QKI,
QPCT, R3HCC1L, RAB12, RAB26, RAB42, RAI1, RALGAPA1, RALGDS, RALY, RAP1GAP, RAPGEF2, RAPGEF4, RASAL3, RASGRP3, RASSF1, RASSF8, RBM26, RBM42, RBMS2, RBPJ, RELL2, RESF1, REV3L, RFNG, RHOF,
RHOU, RIC8B, RING1, RLF, RMDN2, RMP64, RNF112, RNF145, RPH3AL, RPL13, RPL19, RPL38, RPS6KA2, RPS6KA3, RPS6KA4, RREB1, RSU1, RUSC1, S100A1, SACS, SAE1, SAMD4A, SATB2, SAXO2, SCARB1,
SEC31A, SEC31B, SELENON, SEPTIN1, SEPTIN6, SERPINB11, SERTM1, SET, SETSIP, SFXN3, SGPL1, SH2B2, SH2D2A, SH3KBP1, SHPK, SIGLEC6, SIGMAR1, SIN3A, SIPA1L1, SIX2, SKI, SLAMF9, SLC10A7, SLC17A9, SLC26A2,
SLC26A7, SLC27A4, SLC33A1, SLC37A4, SLC39A1, SLC6A14, SLC6A8, SLC7A14, SLC8A1, SLC8B1, SLIT2, SLMAP, SMG7, SNX13, SNX18, SOX5, SPIRE1, SPRED2, SPTBN1, ST3GAL3, ST3GAL6, STAC, STAC3, STAT5B, STAT6,
STK10, STK40, STRN4, STYX, SWSAP1, SYNE1, SYNE4, SYVN1, SZRD1, TAB3, TAF1, TAF1L, TAGAP, TBC1D1, TCF4, TDRD3, TENM1, TENT4B, TESC, TEX14, TEX15, TGFBR1, THOC2, TIGD4, TIPE2,
TK1, TMEM117, TMEM14B, TMEM14C, TMEM14DP, TMEM14EP, TMEM170B, TMEM255A, TMEM258, TMEM273, TMLHE, TNF, TNFRSF25, TNNI3, TNPO2, TOE1, TOP2B, TOR3A, TP53BP2, TPM1, TPM3, TRAF1, TRAF3IP2, TRAK1, TRIB2,
TRIP11, TRPM4, TSHZ3, TSR3, TTC39B, TTN, TUSC1, TWIST2, TXNDC11, TXNDC15, UBAC1, UBC, UBE2K, UBL4A, UBR5, UFD1, UMAD1, UROC1, USP2, USP24, UXS1, VAMP7, VASP, VCPKMT, VPS13D,
VPS37C, VPS37D, VPS8, WASHC2A, WASHC2C, WBP11, WBP4, WDR33, WDR59, WDR70, WIPF1, WNK1, WNT3A, WWP2, XPO4, XYLT1, YIF1A, YKT6, YLPM1, ZBTB9, ZC2HC1B, ZC3H11A, ZC3H11B, ZC3H13, ZC3H4,
ZC3H6, ZCRB1, ZDHHC1, ZDHHC4, ZFC3H1, ZFP91, ZFYVE19, ZMYM2, ZMYND11, ZNF143, ZNF32, ZNF557, ZNF558, ZNF609, ZNF672, ZNF7, ZNF750, ZNF831, ZSCAN2, ZWINT
